# Endothelial dysfunction

Organism: Homo sapiens
Source: DisGeNET, all sources
Class: Disease or Syndrome

Score 0.1 to 0.3 (32):
AGT, ANGPT2, APOE, VPS51, CAV1, CRP, CYBB, ACE, DECR1, EDN1, ICAM1, IL1B, IL6, NR3C2, MPO, MTHFR, NFE2L2, NOS3, OLR1, SERPINE1, PPARG, PTX3, REN, ROS1, SELE,
TNF, VCAM1, VEGFA, VWF, ADIPOQ, SIRT1, NLRP3

Score below 0.1, mostly text-mined (684):
ENG, FLT1, HMOX1, KL, ARG1, GABPA, PGF, PIK3CA, PIK3CB, PIK3CD, PIK3CG, PTGS2, PTPN1, SDC1, NOX4, COPD, AGTR1, CRK, MAPK14, GCH1, PPARD, MAPK1, SELP, AIMP2, GRAP2,
AHSA1, ESM1, RNF19A, POLDIP2, BMP4, GCG, IGF1, MMP9, MAPK3, THBD, MIR126, CTNNB1, DPP4, ESR1, GLP1R, HIF1A, HP, LEP, MT-CO2, NOS2, TNFRSF11B, MAPK7, PTGS1, CCL2, THBS1,
TP53, PLA2G7, SIRT6, NANOS3, MTCO2P12, GRK2, ALB, BDNF, CD38, CHI3L1, FOXO1, MTOR, HMGB1, IL10, IL17A, P2RX7, SERPINF1, PRKAA1, PRKAA2, PRKAB1, RAC1, ROCK1, TGFB1, UCP2, PXDN,
DNM1L, KLF2, TXNIP, DDAH2, NOX1, RETN, ACE2, EHMT1, ENHO, MIR34A, AGER, APOA1, APOH, APP, APRT, BGLAP, CAD, CAT, CDH5, CRMP1, CSF2, CX3CR1, GH1, GLA, HLA-DRB1,
CXCL8, LGALS3, LOX, MAOA, MFAP1, MMP2, RNR2, NOS1, PECAM1, PIN1, PON1, MAPK8, PTH, RARRES2, SOD2, TLR4, CRISP2, UTRN, XDH, FGF23, DENR, PDE5A, GDF15, SIRT3, DDAH1,
DAPK2, FGF21, NIF3L1, SPZ1, SGMS2, PRSS55, HTRA4, OR10A4, MIR21, MIR27B, ZGLP1, PARP1, AKR1B1, ANPEP, ARG2, ATF3, ATM, BCL2, BMPR2, SERPING1, CAPN1, CASP1, CASP9, KRIT1, CD14,
CD34, CD40LG, CLU, DHFR, DNASE1, EDNRA, F3, FGF2, FLNA, FSHMD1A, G6PD, GLO1, HDAC2, CFH, HSPA5, HSP90AA1, IAPP, IKBKB, CXCL10, ITGAM, KDR, KNG1, LAMC2, LCN2, LDLR,
LPA, ABCC1, MT-CO1, P2RX1, P2RX3, P2RX4, P2RX5, P2RY1, P2RY2, PFN1, PKD1, PLG, PTPA, SELL, SHBG, SLC2A1, SLC5A2, SLC7A1, SLC9A1, SRC, TAT, ZEB1, TLR2, VASP, VDR,
NR1I2, APLN, SPHK1, SELENBP1, P2RX6, SLC33A1, KLF4, NTN1, ROCK2, PTGES, YAP1, ATG7, CXCR6, PPARGC1A, UTS2, P2RX2, ANGPTL2, CLIC4, F11R, CCHCR1, SLC2A9, PNPLA2, CLTRN, JCAD, FSD1,
NOX5, FSD1L, IL33, BPIFB4, MALAT1, MIR122, MIR155, MIR200C, MIR22, MIR221, MIR29B1, MIR29B2, MIR31, MIR451A, P2RX5-TAX1BP3, PGR-AS1, NAT1, ABCA1, ABO, ACACA, ACP3, ACVRL1, ADA, ADAM10, ADCYAP1,
ADORA1, ADRA1A, ADRA2B, AFM, ACAN, JAG1, AHCY, AKT1, AKT2, ALOX15, ANG, ANXA5, APC, APOC3, AQP1, SERPINC1, ATIC, ATP1A1, ATP7A, ATR, BAX, CEACAM1, BRCA1, BRS3, C1QBP,
CALM1, CALM2, CALM3, CAMK2D, CASP3, CBS, CD6, CD8A, CD36, CD40, CD68, CETP, CLIC1, CCR1, CCR5, CCR7, CMKLR1, COL1A1, CPD, CPT1B, CRH, NKX2-5, CTH, CTSS, CYBA,
CYP2C19, CYP2J2, CYP4A11, DDIT3, DMRT1, DYNC1H1, DNMT1, ATN1, EDNRB, EGF, EGFR, EIF4G2, ELAVL1, ELN, ESR2, ETS1, EXTL3, F2RL1, F2RL2, F10, FASN, FBN2, FCGR2B, FDPS, FES,
FGB, FGF13, FN1, GAS6, GATA2, GATA4, GCK, MSTN, GEM, GCLC, GNB3, GP1BA, GPR42, GPX1, GRN, GRP, GTF2H1, HCRT, HGF, HK2, NR4A1, HOXD13, PRMT1, HTR1E, IFNA1,
IFNA13, IFNG, IGFBP3, IL1A, IL15, IL18, ING2, INS, INPPL1, INSR, IRF1, IRS1, ITGAX, ITGB2, KIR3DL1, LIPA, LMNA, CYP4F3, LUM, MAOB, MBL2, MC1R, MCAM, MDM2, MEF2A,
MAP3K5, MFGE8, MGP, MSN, MTNR1B, NUBP1, NFATC3, NFKB1, NINJ1, NPY, NOTCH3, CCN3, NPPB, NPPC, SLC11A2, NT5E, NUCB2, OGG1, PAH, SERPINB2, SERPINA5, PDGFB, ENPP1, ENPP2, PF4,
PGR, SLC25A3, PITX3, PLA2G2A, PLAT, PLAU, PLK1, POMC, PPID, PRKCA, PRKCB, PRKG1, MAPK9, EIF2AK2, PRL, PROC, MASP1, PRTN3, PSG1, PSG2, PSG7, PSMB5, PTEN, PXN, MOK,
RAP1A, PLAAT4, REG1A, RELA, RENBP, RLN2, RPS6KA1, RPS6KB1, S100A1, S100B, SAA4, SCD, CCL5, CXCL6, SDC4, CXCL12, SELPLG, SELENOP, SFRP4, SFRP5, SGK1, ST3GAL4, SKP2, SLC6A2, SLC6A6,
SLPI, SMPD1, SUMO2, SOAT1, SOD1, SOD3, SPP1, SPRR2A, SREBF2, SRF, TRIM21, SSTR4, STAT1, STAT4, STK11, SUV39H1, SYT1, TAC1, TAF1, TBX1, TBXA2R, HNF1A, TERT, TFPI, TGFBR1,
TGM2, THPO, CLDN5, TRAF6, TRPC3, TRPC5, TRPC6, TRPM2, TTN, TXN, VIM, VLDLR, WNT5A, XBP1, XK, CNBP, ZYX, SLMAP, FZD4, PLA2G10, OGT, SEMA7A, GEMIN2, TNFSF11, TP63,
AOC3, NCOA1, BECN1, TNFRSF25, RIPK1, TNFSF10, PER2, ARHGEF7, SQSTM1, CH25H, SLC16A4, SLC16A3, PDCD5, SCAF11, LPAR2, NOG, S1PR2, CD163, NHERF2, PPIG, CHST3, AKAP12, ABCG1, SH3PXD2A, RAPGEF5,
BMS1, ZEB2, MFN2, HDAC6, PTPRU, ACTR3, PPIF, GDF11, RAPGEF3, PROCR, GNLY, CAMKK2, KHDRBS1, TRAF3IP2, KDM5B, GJB6, HPSE, JTB, SLC38A3, GTF2A1L, STON1, KERA, ADAMTS13, ADAMTS8, ADAMTS5,
SLC2A6, DCTN3, CHP1, PHB2, NLRP1, ATF6, MON2, SMG1, ZNF609, PSME4, ICOSLG, SYNM, BRD4, LPAR3, BACE1, NUP62, PANX1, BACE2, CHMP2B, APPL1, PTPN22, HAVCR1, RABGEF1, SGSM3, TOR2A,
KLF15, SENP1, ICOS, DUOX2, IL22, MBL3P, ASCC1, ADIPOR1, DCTN4, MZB1, TNFRSF12A, ARID4B, DUOX1, TERF2IP, MIR4453HG, ARL15, TET2, SLC52A1, ANO1, RCBTB1, MEG3, STAP2, CHD7, SELENOS, APOM,
PARD3, CA10, ACKR3, SEMA6A, RNF213, TRIB3, HAMP, GRHL3, CXCL16, IL21, TRPV4, RXFP1, LGR6, FN3K, ARHGAP9, GORASP1, P2RY12, WNK1, ADIPOR2, CAMKMT, ADM2, SCUBE1, COASY, COLEC12, SESN2,
ORAI1, WNT3A, MCU, PRRT2, CYTOR, C1QTNF6, RBP7, APOA5, DCD, MRGPRX3, MRGPRX4, LRRK2, TIPE1, RBM45, GPR151, GATA5, BPIFA2, SLC38A6, BEAN1, SPRED1, OXER1, STOX1, GPRC6A, PCSK9, MRGPRX1,
METRNL, STON1-GTF2A1L, C1QTNF9, GOLGA6A, PEAR1, CIMT, MIR130A, MIR142, MIR145, MIR150, MIR181C, MIR185, MIR19B1, MIR200B, MIR204, MIR216A, MIR222, MIR27A, MIR29A, MIR30E, MIR33A, MIR98, PSG8, VN1R17P, GPR166P,
MIR423, MIR492, MIR503, MIR551B, MIR6086, LOC102724560, LINC-ADAIN, SIRT1-AS, H3P40

UMLS: C0856169
